regulation of catecholamine secretion (GO:0050433)
Mus musculus, miEAA, GO Annotations indirect mature

microRNAs (1):
mmu-miR-7b-5p
